Organism: Homo sapiens
Source: Harmonizome dataset GeneRIF Biological Term Annotations
Set type: biological term
Association: gene-biological term associations from literature-supported statements describing functions of genes
Measurement: association by literature curation

Genes (33):
ACE, ADIPOQ, ADRA2A, AXL, BEST1, BMP2, BMP4, CAV1, CHGB, CRP, CTLA4, CX3CL1, FTO, GHRL, GREM1, HTR2A, IFNG, IFNGR2, IGF1, IGFBP3, IGHA1, IL17RA, IL23A, INS, NOS3,
OPRM1, PLAU, PROC, SCN5A, SERPINE1, TAS2R38, TNF, TNFSF8

Gene list: heritability
